Organism: Caenorhabditis elegans
Source: Alliance of Genome Resources curated wild-type expression

Genes expressed here (7):
- nrf-5 (Nose resistant to fluoxetine protein 5): (Nematoda Life Stage, in situ reporter) PMID:22727700
- arx-2 (Actin-related protein 2): (Nematoda Life Stage, expression assay) PMID:28602951
- ced-4: (Nematoda Life Stage, immunohistochemistry) PMID:18451872
- ced-3: (Nematoda Life Stage, in situ reporter) PMID:27798844
- let-23 (Receptor tyrosine-protein kinase let-23;receptor protein-tyrosine kinase): (Nematoda Life Stage, in situ reporter) PMID:25144461
- wsp-1 (CRIB domain-containing protein): (Nematoda Life Stage, expression assay) PMID:28602951
- ced-11 (Protein ced-11): (Nematoda Life Stage, in situ reporter) PMID:28760991

Further genes annotated to more specific terms (23):
- cam-1 (Tyrosine-protein kinase receptor cam-1)
- ceh-20 (Homeobox protein ceh-20)
- ceh-28 (Homeobox protein ceh-28)
- egl-1
- egl-18 (Putative transcription factor egl-18)
- egl-46 (Transcription factor egl-46)
- egl-5 (Homeobox protein egl-5)
- elt-6 (Transcription factor elt-6)
- emb-9 (Collagen alpha-1(IV) chain)
- evl-20 (ADP-ribosylation factor-like protein 2)
- hlh-14 (Helix-loop-helix protein 14)
- hlh-2 (Helix-loop-helix protein hlh-2)
- hlh-4 (Helix-loop-helix protein 4)
- lin-29 (C2H2-type domain-containing protein;Zinc finger transcription factor lin-29)
- mab-5 (Homeobox protein mab-5)
- mig-2 (Ras-related C3 botulinum toxin substrate 1;Signal recognition particle protein)
- pag-3 (Zinc finger protein GFI1 homolog pag-3)
- pha-4 (Defective pharyngeal development protein 4)
- pig-1 (Maternal embryonic leucine zipper kinase)
- ten-1 (EGF-like domain-containing protein;Teneurin-1;Tox-GHH domain-containing protein)
- toe-2 (Target of ERK kinase mpk-1)
- unc-3 (Transcription factor unc-3)
- unc-40 (Netrin receptor unc-40)

Structure: apoptotic cell
cell destined to die by apoptosis (programmed cell death, PCD).
Identifier: WBbt:0006925
Parent terms: is a Cell
Child terms with annotated genes: ABalapaappap (2); ABprapapppa (3); ABarappaapp (2); ABalaappppap (2); ABalppaapa (2); ABpraaaaapv (3); MSaaaappa (2); ABalaapapa (2); MSapaapa (2); ABprapppaap (4); ABprppaapaa (3); ABalpppapppp (2); ABplpaappppp (3); MSpppaaa (3); ABalppppppap (2); ABplpppapp (4); ABalappaapp (4); ABplapaaaaa (3); ABpraaapaav (4); ABalaapaaal (2); ABalaaaalar (2); MSaapapap (2); ABprppaaaapa (3); ABpraaaappa (3); ABpraaapapp (3); ABalaaaparl (2); ABarappapapa (2); ABalaappaa (3); ABalpappaapp (2); ABalapapaa (2); MSaaappa (2); ABaraaaapp (2); ABalpapppap (2); MSpaaaaap (2); ABalpaaaapp (2); ABprapaaaaa (3); MSppaapa (2); ABplaapapppp (3); ABplaaaaapa (3); ABarappaaap (2); MSpaapp (4); ABplapppapa (4); ABalpapapapa (2); ABpraaapapap (3); ABarapapaaa (2); ABalaaaarra (2); ABaraapapaad (4); ABalppapppap (2); ABalaaapplr (2); ABalaapppap (2); ABalppppapp (2); ABplpaaappap (3); ABalppaappa (2); ABalappppaap (2); ABalppppaav (3); ABarpaaapp (2); ABaraapppaad (4); ABpraaaapppp (3); ABarpapaapa (2); ABprapppapa (4)
